Organism: Homo sapiens
Source: miEAA, miRWalk GO mature

microRNAs (22):
hsa-let-7b-5p, hsa-let-7d-5p, hsa-miR-1-3p, hsa-miR-101-3p, hsa-miR-124-3p, hsa-miR-125b-5p, hsa-miR-148a-3p, hsa-miR-148b-3p, hsa-miR-155-5p, hsa-miR-16-5p, hsa-miR-186-5p, hsa-miR-196a-5p, hsa-miR-196b-5p, hsa-miR-204-5p, hsa-miR-20a-5p, hsa-miR-24-3p, hsa-miR-34a-5p, hsa-miR-423-3p, hsa-miR-450a-1-3p, hsa-miR-615-3p, hsa-miR-744-3p, hsa-miR-92a-3p

microRNA set: GO0051983 regulation of chromosome segregation
